Neutrophil, Cartilage
Mus musculus, CellMarker 2.0

Cell Ontology: CL:0000775
Papers: NGF-TrkA signaling dictates neural ingrowth and aberrant osteochondral differentiation after soft tissue trauma. Nature communications 2021 (PMID 34400627)
Tissue: Cartilage
Condition: normal

Marker genes (1):
- Csf3r (colony stimulating factor 3 receptor): experiment (PMID 34400627)
